Organism: Homo sapiens
Source: Gene Ontology annotations
Aspect: biological process
Evidence codes: IBA biological aspect of ancestor; IDA direct assay; IEA electronic annotation; IGI genetic interaction; IMP mutant phenotype; ISS sequence or structural similarity; TAS traceable author statement

Genes annotated directly (16):
- APOE (apolipoprotein E): involved in, IGI with UniProtKB:P08226 PMID:12401887
- PLA2G3 (phospholipase A2 group III): involved in, IDA PMID:18801741
- APOA4 (apolipoprotein A4): involved in, IDA PMID:1935934
- CETP (cholesteryl ester transfer protein): involved in, IDA PMID:24293641; IMP PMID:2586614; IBA; IEA
- SCARB1 (scavenger receptor class B member 1): involved in, ISS; IEA
- APOC3 (apolipoprotein C3): involved in, IMP PMID:17438339
- APOM (apolipoprotein M): involved in, IMP PMID:18006500; IBA; IEA
- APOA2 (apolipoprotein A2): involved in, IDA PMID:14967812; IDA PMID:8106353
- APOC1 (apolipoprotein C1): involved in, TAS PMID:18992221
- APOA1 (apolipoprotein A1): involved in, IDA (occurs in bone marrow macrophage) PMID:21481393; IDA PMID:4335615
- LCAT (lecithin-cholesterol acyltransferase): involved in, IDA PMID:10722751; IDA PMID:12167653; IDA PMID:15210842; IDA PMID:4335615; 1 more
- LIPC (lipase C, hepatic type): involved in, IMP PMID:3244012; IBA
- ABCA5 (ATP binding cassette subfamily A member 5): involved in, IEA; ISS PMID:20382126
- PLTP (phospholipid transfer protein): involved in, IDA (occurs in endothelial blood brain barrier) PMID:24369175; IDA PMID:29883800; IDA PMID:9132017; IBA
- LIPG (lipase G, endothelial type): involved in, IMP PMID:19136670; IBA
- ABCG1 (ATP binding cassette subfamily G member 1): involved in, IEA; ISS PMID:16556852

Genes annotated directly: involved in, IBA (5):
PNLIPRP2 PNLIP LPL PNLIPRP3 PNLIPRP1

GO term: high-density lipoprotein particle remodeling
The acquisition, loss or modification of a protein or lipid within a high-density lipoprotein particle, including the hydrolysis of triglyceride by hepatic lipase, with the subsequent loss of free fatty acid, and the transfer of cholesterol esters from LDL to a triglyceride-rich lipoprotein particle by cholesteryl ester transfer protein (CETP), with the simultaneous transfer of triglyceride to LDL.
Identifier: GO:0034375
Synonyms: HDL remodeling; HDL remodelling; high-density lipoprotein particle remodelling
Parent terms: is a plasma lipoprotein particle remodeling
